# Memory CD4 T cell, Skin

Organism: Homo sapiens
Source: CellMarker 2.0
Tissue: Skin
Condition: normal

Marker genes (3):
- CCR7 (C-C motif chemokine receptor 7): experiment (PMID 33963011)
- SELL (selectin L): experiment (PMID 33963011)
- CD28 (CD28 molecule): experiment (PMID 33963011)

Papers: Predicting anti-PD-1 responders in malignant melanoma from the frequency of S100A9+ monocytes in the blood. Journal for immunotherapy of cancer 2021 (PMID 33963011)
